microRNA: mmu-miR-7006-5p
Species: Mus musculus
Database: DIANA-TarBase v9

Targets supported by HITS-CLIP (62):
- Ago1 (argonaute RISC catalytic subunit 1)
- Arl5b (ADP-ribosylation factor-like 5B)
- Atp11a (ATPase, class VI, type 11A)
- Atp13a1 (ATPase type 13A1)
- Bhlhe41 (basic helix-loop-helix family, member e41)
- Brd2 (bromodomain containing 2)
- Cbl (Cbl proto-oncogene)
- Ccnd2 (cyclin D2)
- Ccne2 (cyclin E2)
- Cct3 (chaperonin containing TCP1 subunit 3)
- Commd1b
- Cops6 (COP9 signalosome subunit 6)
- D16Ertd472e (DNA segment, Chr 16, ERATO Doi 472, expressed)
- Desi2 (desumoylating isopeptidase 2)
- Dgkd (diacylglycerol kinase, delta)
- Dnmt1 (DNA methyltransferase 1)
- Dnttip2 (deoxynucleotidyltransferase, terminal, interacting protein 2)
- Eef1b2 (eukaryotic translation elongation factor 1 beta 2)
- Eif3l (eukaryotic translation initiation factor 3, subunit L)
- Eif4e3 (eukaryotic translation initiation factor 4E member 3)
- Ell2 (elongation factor for RNA polymerase II 2)
- Eps8l2 (EPS8-like 2)
- Erhrt-ps (ERH mRNA splicing and mitosis factor retrotransposed, pseudogene)
- Fastkd2 (FAST kinase domains 2)
- Fosl2 (fos-like antigen 2)
- Ggnbp2 (gametogenetin binding protein 2)
- Gigyf1 (GRB10 interacting GYF protein 1)
- Gna11 (guanine nucleotide binding protein, alpha 11)
- Gne (glucosamine (UDP-N-acetyl)-2-epimerase/N-acetylmannosamine kinase)
- Hmgxb3 (HMG box domain containing 3)
- Hmmr (hyaluronan mediated motility receptor (RHAMM))
- Il6ra (interleukin 6 receptor, alpha)
- Itsn2 (intersectin 2)
- Kdm3b (KDM3B lysine (K)-specific demethylase 3B)
- Mrtfb (myocardin related transcription factor B)
- Nptn (neuroplastin)
- Nup50 (nucleoporin 50)
- Osbpl2 (oxysterol binding protein-like 2)
- Pcgf3 (polycomb group ring finger 3)
- Peak1 (pseudopodium-enriched atypical kinase 1)
- Pigc (phosphatidylinositol glycan anchor biosynthesis, class C)
- Pim1 (Pim1, proto-oncogene, serine/threonine kinase)
- Ppig (peptidyl-prolyl isomerase G (cyclophilin G))
- Ppp2r1a (protein phosphatase 2, regulatory subunit A, alpha)
- Rab12 (RAB12, member RAS oncogene family)
- Rnf2 (ring finger protein 2)
- Scd2 (stearoyl-Coenzyme A desaturase 2)
- Slc10a6 (solute carrier family 10 (sodium/bile acid cotransporter family), member 6)
- Slc35a3 (solute carrier family 35 (UDP-N-acetylglucosamine (UDP-GlcNAc) transporter), member 3)
- Spcs3 (signal peptidase complex subunit 3 homolog (S. cerevisiae))
- Stip1 (stress-induced phosphoprotein 1)
- Tgfbr1 (transforming growth factor, beta receptor I)
- Toe1 (target of EGR1, member 1 (nuclear))
- Top2a (topoisomerase (DNA) II alpha)
- Trio (triple functional domain (PTPRF interacting))
- Tti1 (TELO2 interacting protein 1)
- Txnip (thioredoxin interacting protein)
- Ubash3a (ubiquitin associated and SH3 domain containing, A)
- Vcl (vinculin)
- Zfp248 (zinc finger protein 248)
- Zfp280b (zinc finger protein 280B)
- Zfp871 (zinc finger protein 871)
